Drug targets in DrugBank (Homo sapiens), target genes, then the drug

IGHG1: PARA-NITROPHENYLPHOSPHONOBUTANOYL-GLYCINE
IGHG1: TRANS-2-(DIMETHYLPHENYLSILYL)-PIPERIDINE-N-OXIDE
IGHG1: alpha-L-fucose
IGHG2: 1-[N-4'-NITROBENZYL-N-4'-CARBOXYBUTYLAMINO]METHYLPHOSPHONIC ACID
IGHG2: 3-(HYDROXY-PHENYL-PHOSPHINOYLOXY)-8-METHYL-8-AZA-BICYCLO[3.2.1]OCTANE-2-CARBOXYLIC ACID METHYL ESTER
IGHG2: 3-OXO-N-[(3S)-2-OXOPYRROLIDIN-3-YL]DODECANAMIDE
IGHG2, IGHG1: 4-NITRO-BENZYLPHOSPHONOBUTANOYL-GLYCINE
IGHG2: 5-ALPHA-PREGNANE-3-BETA-OL-HEMISUCCINATE
IGHG2, SULT2A1, HSD17B11: Aetiocholanolone
IGHG2, IGKC, IGKV2-30, IGHG1: Etiocholanedione
IGHG2, IGKC: Methylecgonine
IGHG2: PROGESTERONE-11-ALPHA-OL-HEMISUCCINATE
IGHV1-2, IGHG1: 2-(4-HYDROXY-3-NITROPHENYL)ACETIC ACID
IGHV1-2, IGLV7-43: 4-HYDROXY-3-NITROPHENYLACETYL-EPSILON-AMINOCAPROIC ACID ANION
IGHV1-2, IGLV7-43: 4-HYDROXY-5-IODO-3-NITROPHENYLACETYL-EPSILON-AMINOCAPROIC ACID ANION
IGHV3-30: 4-{[(Z)-(5-oxo-2-phenyl-1,3-oxazol-4(5H)-ylidene)methyl]amino}butanoic acid
IGHV3-30: N-(TRANS-4'-NITRO-4-STILBENYL)-N-METHYL-5-AMINO-PENTANOIC ACID
IGKC, IGHG1: (1S,2S,5S)2-(4-GLUTARIDYLBENZYL)-5-PHENYL-1-CYCLOHEXANOL
IGKC: (2S)-2-(BUTYRYLOXY)-3-HYDROXYPROPYL NONANOATE
IGKC: (4Z)-2,8:7,12:11,15:14,18:17,22-PENTAANHYDRO-4,5,6,9,10,13,19,20,21-NONADEOXY-D-ARABINO-D-ALLO-D-ALLO-DOCOSA-4,9,20-TRIENITOL
IGKC, IGHG1: 3-{[(9-CYANO-9,10-DIHYDRO-10-METHYLACRIDIN-9-YL)CARBONYL]AMINO}PROPANOIC ACID
IGKC, IGKV2D-28, IGHG1: 4-(4-STYRYL-PHENYLCARBAMOYL)-BUTYRIC ACID
IGKC: 4-{4-[2-(1A,7A-DIMETHYL-4-OXY-OCTAHYDRO-1-OXA-4-AZA-CYCLOPROPA[A]NAPHTHALEN-4-YL) -ACETYLAMINO]-PHENYLCARBAMOYL}-BUTYRIC ACID
IGKC, ALPP: METHYL-PHOSPHONIC ACID MONO-(4-NITRO-PHENYL) ESTER
IGKC: N-(PARA-GLUTARAMIDOPHENYL-ETHYL)-PIPERIDINIUM-N-OXIDE
IGKC: PHENYL[1-(N-SUCCINYLAMINO)PENTYL]PHOSPHONATE
IGKC: Tetrabutylammonium Ion
IGKC: Trazeolide
IGKC: [4-(4-ACETYLAMINO-PHENYL)-3,5-DIOXO-4-AZA-TRICYCLO[5.2.2.0 2,6]UNDEC-1-YLCARBAMOYLOXY]-ACETIC ACID
IGKV2-30, SLC22A8: Fluorescein
IKBKB: MLN0415
IKBKG: AGRO100
IL10: LLL-3348
IL11RA: Oprelvekin
IL12B: 5-Mercapto-2-Nitro-Benzoic Acid
IL12B: Risankizumab
IL12B: Tildrakizumab
IL12B: Ustekinumab
IL12B: humanized SMART Anti-IL-12 Antibody
IL13: Cintredekin besudotox
